# rb1cc1

Organism: Homo sapiens
Source: Harmonizome dataset GeneRIF Biological Term Annotations
Set type: biological term
Association: gene-biological term associations from literature-supported statements describing functions of genes
Measurement: association by literature curation

RB1-inducible coiled-coil 1. The protein encoded by this gene interacts with signaling pathways to coordinately regulate cell growth, cell proliferation, apoptosis, autophagy, and cell migration. This tumor suppressor also enhances retinoblastoma 1 gene expression in cancer cells. Alternative splicing results in multiple transcript variants encoding distinct isoforms. [provided by RefSeq, Nov 2009] (NCBI Entrez Gene Database, 9821)

Genes (8):
- CDKN2A (cyclin dependent kinase inhibitor 2A)
- COL2A1 (collagen type II alpha 1 chain)
- PCSK6 (proprotein convertase subtilisin/kexin type 6)
- RB1 (RB transcriptional corepressor 1)
- RB1CC1 (RB1 inducible coiled-coil 1)
- RNF111 (ring finger protein 111)
- SMARCB1 (SWI/SNF related BAF chromatin remodeling complex subunit B1)
- TP53 (tumor protein p53)
